# PMC2945950__F2

Organism: Homo sapiens
Source: Harmonizome dataset PFOCR Pathway Figure Associations 2024
Set type: pathway
Association: protein-pathway associations extracted from figures in published literature
Measurement: association by literature curation

ERBB signaling pathway (Pathway Figure Optical Character Recognition, )

Genes (7):
AR, BTC, EGF, JUN, MTOR, NRG4, SHE

Study: PMC2945950
Link: https://pfocr.wikipathways.org/figures/PMC2945950__F2.html
